LIN28B (lin-28 RNA binding posttranscriptional regulator B)
Homo sapiens, ChEA3 tissue library, adipose

Content: genes co-expressed with the factor in samples of this tissue

Co-expressed genes (300):
DNAH8, HES2, PKIB, PCYT1B, GSDMC, NLRP2, MAB21L2, ERC2, RBM46, OR2B8, OR7E163P, CLDN16, ST6GAL2, OR5M13P, FRZB, UNC5D, OPN5, OR52J1P, NDST4, PCDHB2, CCDC190, PCDHA12, MTCO3P31, SULT1E1, SPATA31D2P,
ARSH, NID2, ZNF804B, DLX1, P3H2, IGFBP2, PRR23C, COL9A3, CRACD, MSX2, RP11-1E11.2, MTND5P3, MTND4P1, AC073072.6, PI15, PCDHGB6, TXNDC8, ZNF733P, CNTN5, AC005176.2, PCDHA2, WLS, PCDHGB1, ADAMTS20, OR5AZ1P,
MTCO2P9, MMP23A, CKMT1A, TP53INP2, LHX8, SERPINB13, PRSS35, OTUD6A, ZBED2, LRRIQ1, RP11-249L12.1, PSPN, LDLRAD1, COL4A5, ADAM23, OR52J3, MTND4P27, HDGFL1, OR2J3, PPARGC1A, TGFB2, MTND5P6, AXDND1, GALNTL6, CMBL,
MTND5P13, AC009967.3, ZSWIM5P3, KCTD9P3, SLC2A12, OR8A1, CRH, HNRNPA1P40, KLF5, CACNG3, DLX2, OR10D4P, MTCO1P51, PATE3, R3HDM2P1, GAL3ST3, IGSF11, AC112229.1, RP11-208P4.1, WDR87, CH507-236L23.2, CH507-338C24.2, AKR1B1, NEFMP1, MOGAT2,
LRIT2, OR8U1, IL26, MTCO1P6, PLEKHH1, GABRA1, TMCC1P1, SLITRK3, PLCH1, RP11-234B24.5, ASB11, AMH, SLCO1A2, CDH8, COL27A1, RPL21P122, DSG3, OR52E2, AACS, TMEM72, MTND1P14, PRL, CYP3A43, COL21A1, RP11-339B9.1,
OR1S2, EDNRA, OR5B2, RP1-303A1.1, PAPLN, RAD51AP2, CYB561A3, LINC03040, OR5AU1, PMCHL1, PRR27, ECEL1P2, COL11A1, PCDH10, TRIM9, MTND5P24, CTC-539A10.7, KIAA1755, IGF2BP1, TRIM67, MATN3, AGXT, OR10C1, CALY, RP11-451O13.1,
OGDHL, RP11-453D16.2, OTOL1, MTND6P19, RP11-313I2.10, IDH2, RP11-290L7.5, RASSF6, ANKRD13C-DT, MTND4P22, MTND2P8, VN1R68P, BMP1, EXTL3, ZSCAN1, PABPC1P12, OR5I1, SLC6A5, LRRC37A5P, TMPRSS11BNL, CTD-2008P7.6, RP1-232L22__A.1, SLC13A5, POU3F4, RP5-961K14.2,
OR2T27, SLC24A5, NIPAL1, FIBIN, ELAVL2, HTR1D, IGFL1P1, SSX1, F2RL2, NCCRP1, RP11-2G1.2, RP11-93I21.2, PGLYRP3, AL354828.1, ELMOD1, MTND5P17, EDN2, RP11-339A11.1, USP17L9P, PSAPL1, PRSS59P, FMO6P, BP-21201H5.1, GOLGA6B, SLC2A5,
OR4K12P, CD82, AC234582.1, RGPD4, SIX1, NEUROD4, LCN2, SALL1, SLC9A4, IL1R2, PRR23B, LINC03042, ANKRD30B, ELOCP33, XKR9, KCNK12, ABCC13, OR1S1, NR1I3, ATP6V0A4, OR10D3, ZFP42, RP1-34B20.4, RP11-568G20.2, PPIF,
OR13F1, MTCYBP19, GJB2, PSD2, DHCR24, NALF1, OR8S1, HYAL4, OR1F1, HERC2P5, RP11-359E7.3, CAMP, HERC2P8, CHI3L1, SPATA19, OR2W1, MTND5P18, B4GALNT4, C5, CFAP97D1, PRR19, LCNL1, HP, CDHR1, LRRD1,
GPR12, MAP3K15, TCP11X3P, IL36B, GARIN2, TRAF6P1, PEBP4, RP5-908D6.1, GUCA1A, MEF2B, TERB1, ORM2, DSCAM, APMAP, RP11-209M4.1, CDH3, ICAM5, AC012513.4, OR9G9, GSG1, MTCYBP16, ENDOD1, OR6X1, MAGED4, FZD2,
HAMP, S100A5, AKR1D1, AC125634.1, C4B, TMPRSS11B, MAGED2, DAND5, IGF2, SPATS2, IGHVII-20-3, PANO1, SV2C, DGKB, OR7E94P, ADAM3A, PIWIL1, SPC25, INSL5, ARHGAP23, RP11-707M1.1, CKMT1B, KCNE1, APLP1, CTD-2542C24.2
